# chromosome 2q37 deletion syndrome

Organism: Homo sapiens
Source: Rat Genome Database disease ontology annotations
Evidence codes: EXP inferred from experiment; IAGP association of genotype and phenotype

A chromosomal deletion syndrome characterized by variable features, likely resulting from different sized deletions, including; brachydactyly type E, short stature, mild to moderate intellectual disability, behavioral abnormalities, and dysmorphic facial features that has material basis in heterozygosity for a contiguous deletion of several genes on chromosome 2q37.2.

Genes annotated directly (4):
- FARP2 (FERM, ARH/RhoGEF and pleckstrin domain protein 2): EXP from CTD PMID:19365831
- HDAC4 (histone deacetylase 4): EXP from CTD PMID:20691407; IAGP from ClinVar; IAGP from ClinVar PMID:25741868
- HDLBP (high density lipoprotein binding protein): EXP from CTD PMID:19365831
- PASK (PAS domain containing serine/threonine kinase): EXP from CTD PMID:19365831

Identifier: DOID:0111704
Synonyms: 2q37 deletion syndrome; 2q37 microdeletion syndrome; Albright's hereditary osteodystrophy-like syndrome; Albright hereditary osteodystrophy-like syndrome; Albright hereditary osteodystrophy type 3; BDMR
Parent terms: is a chromosomal deletion syndrome
